Organism: Homo sapiens
Source: ChEA3 tissue library, breast
Content: genes co-expressed with the factor in samples of this tissue

Co-expressed genes (299):
MYLKP1, KRTAP4-1, MTCO1P31, ALG1L15P, TAAR8, KRTAP4-9, OR4B1, R3HDM2P2, PHYHIPL, RP11-735A19.2, OR52K2, OR10J3, SHC1P1, AC097523.1, R3HDM4, GRIK4, C1QL4, RP11-368M16.10, ZAN, R3HDML, AC114814.2, OR7A18P, TMEM17, U51561.1, RP11-345P4.11,
FGFR3P1, IZUMO1R, AC068831.12, IMP3P1, POM121L10P, CTD-2555K7.3, DUSP8P2, RPSAP34, RP11-20P5.2, RP5-998G20.1, AC093166.2, CICP7, MTND2P17, DMRTB1, DPEP3, C10orf62, ACNATP, KRT8P19, OR2P1P, NPAP1P6, ACTL7B, GAPDHP45, MRPS21P2, RP4-562J12.1, RPSAP66,
OR51S1, NYX, AC138035.3, PEAK3, SPMAP1, CLRN2, AC002523.1, OR10H1, RP1-159M24.1, OR10J8P, GYG1P1, OR2AM1P, GNAT1, ECM1P2, MARK2P17, PURA, IL17B, OR4A4P, ADAMTSL1, LY6L, KRT74, UGT2A2, FGF6, ZNF555, LGI3,
SLC4A9, DMC1, OR2L1P, RP11-548K12.7, RP1-169K13.3, SLAMF1, CAPZA3, DRD3, NUS1P3, PHOX2B, BMS1P8, UBBP3, CAMKV, CH507-236L23.5, RP11-963H1.1, AC062016.2, TAAR2, RPL34P29, BARHL1, RP11-351O2.2, SLC25A36P1, RP11-570J4.2, IFNA10, ING1, RTL1,
SIGLEC7, GLUD1P3, SERPINA2, LA16C-60H5.7, BCAR1P2, POU5F1P6, OR10J2P, AC104131.1, GGTA2P, RP11-420L9.2, DAGLB, AC006130.4, FATE1, KCTD8, AC111200.7, TAS1R2, IFNLR1, CFAP65, OR4G4P, LHFPL1, RP11-15K19.2, KRTAP4-5, GLTPD2, RP11-344N17.6, SPATA31F2P,
RP11-959I15.1, GAPDHP23, RP11-548K12.6, OR6J1, OR2F1, RUFY3, SLCO3A1, SOX14, PLPP4, AC006022.4, TMEM229A, RP11-6B19.3, KRT27, MTND6P1, RNF157, AC008173.1, RP11-703P11.1, OR5D3, PIGPP2, MIPEPP2, RP11-468N14.6, OR4S2, OR7G15P, RPS15AP7, NTSR2,
OR4C50P, RP11-432M8.1, RP11-29B11.5, RPA2P2, OR10AB1P, OR10J1, RP1-127L4.10, PRSS58, GAPDHP34, CIMIP7, RP11-548K12.12, C11orf42, OR13C7, RP13-672B3.5, OR2AT2P, OR4C2P, OR9M1P, MTCO2P6, MIX23P2, RP11-147B8.1, ATG3P1, OR52H2P, AMELY, USF2, IGLV8OR8-1,
UBQLN3, RP11-30P21.2, FDPSP6, OR2M7, GPR6, RCVRN, CTD-2533K21.3, TPM3P3, MT1JP, OR2S2, OR4D2, AF238378.7, KCNJ18, OR7G3, RP11-308N19.5, RP11-611O2.2, DNAJC19P9, RP11-125H8.1, GPR83, OR1A1, RPS23P1, RP11-235D19.4, KRTAP5-5, CTD-2620I22.2, HSPD1P14,
OR1L6, OR8T1P, C16orf90, RP11-40H19.1, CCDC70, TNRC18P2, PTTG2, RP11-632K21.3, POM121L4P, RP11-558F24.2, RP11-417B4.3, OR7E148P, LHX5, OTOF, RBM17P3, RP11-548K12.13, OR11H4, SOX30, FAM27E3, OR4D1, DUSP26, RP11-494M8.1, BMS1P21, HK2P1, OR52Z1,
HMGB3P7, KRTAP10-3, TSKS, ABHD17AP4, AP004289.2, OR2T34, FEZF1, FSHB, IGHVII-78-1, KCNG2, ASIC2, RP11-456N14.6, CACNA1I, CICP19, NRXN1, NAB2, RBM22P12, BTF3P11, COX6CP2, OR3A1, RP11-747I9.1, HROB, RP11-384B12.2, OR4D7P, ENO4,
FOXB2, RP11-424C20.2, RP11-265B8.5, TMEM235, GGT7, NDUFS8, OTX1, AC006026.9, RP11-560I19.2, RP11-6L6.2, RP11-810H18.1, DLG4, CACYBPP1, OR52N4, OR1J1, LRFN1, RP1-142F18.2, GPR45, MPC1L, SLC10A4, SYT2, AC013399.3, HIGD1AP14, CST13P, GJA8,
EEF1A1P32, CTNND2, SLC16A6P1, RP11-395C3.1, CCDC60, CTDP1, DUX4L4, REG1B, OR2D2, C22orf31, CYP26A1, CBFA2T2, OR7C2, CTD-2613O8.1, OR7A3P, RP11-116B19.2, AC108938.5, SIGLEC17P, MAGEA10, PGAM1P5, IFITM5, LCN9, NYAP1, RP11-178D12.2

Transcription factor: NKX2-3 (NK2 homeobox 3)
